Organism: Homo sapiens
Source: miEAA, NPInter mature

microRNAs (31):
hsa-miR-409-3p hsa-miR-34a-3p hsa-miR-520a-3p hsa-miR-532-3p hsa-miR-379-3p hsa-miR-3143 hsa-miR-33a-3p hsa-miR-653-5p hsa-miR-34c-3p hsa-miR-551b-3p hsa-miR-127-3p hsa-miR-369-3p hsa-miR-938 hsa-miR-3164 hsa-miR-1233-3p hsa-miR-592 hsa-miR-198 hsa-miR-561-3p hsa-miR-493-3p hsa-miR-143-3p hsa-miR-3132 hsa-miR-2115-3p hsa-miR-3121-3p hsa-miR-589-3p hsa-miR-523-3p
hsa-miR-449a hsa-miR-655-3p hsa-miR-4304 hsa-miR-449b-3p hsa-miR-525-3p hsa-miR-382-3p

microRNA set: GPSM2
